Organism: Gallus gallus
Source: Gene Ontology annotations
Aspect: molecular function
Evidence codes: IBA biological aspect of ancestor; IEA electronic annotation

Genes annotated directly (2):
- CYP2W2 (cytochrome P450, family 2, subfamily W, polypeptide 2): enables, IEA
- RBP1 (retinol binding protein 1): enables, IBA; IEA

GO term: all-trans-retinol binding
Binding to all-trans-retinol.
Identifier: GO:1904768
Parent terms: is a retinol binding
